# protein sequestering activity

Organism: Arabidopsis thaliana
Source: Gene Ontology annotations
Aspect: molecular function
Evidence codes: IDA direct assay

Binding to a protein to prevent it from interacting with other partners or to inhibit its localization to the area of the cell or complex where it is active.

Genes annotated directly (1):
- AT5G23680 (Sterile alpha motif (SAM) domain-containing protein): enables, IDA PMID:42203875

Identifier: GO:0140311
Parent terms: is a molecular sequestering activity
